Mitochondrial iron-sulfur cluster assembly complex
Homo sapiens, Harmonizome dataset COMPARTMENTS Text-mining Protein Localization Evidence Scores 2025

Link: http://amigo.geneontology.org/amigo/term/GO:0099128
Set type: cellular component
Association: protein-cellular component associations from automated text-mining of biomedical literature
Measurement: association by text-mining

Genes (251):
ISCA2, ISCA1, IBA57, ISCU, LYRM4, GLRX5, NFS1, FXN, LIAS, BOLA3, NFU1, FDX2, GLRX3, HSCB, ABCB7, ACO1, FOXRED1, FDXR, CIAPIN1, ACO2, NUBPL, METTL17, CMTR2, SSR1, AGPAT5,
TIMM17B, DNAJC24, GLRX, FDX1, TIMM17A, HSPA9, SLC25A37, NDOR1, PPP5C, BOLA1, SFXN4, IREB2, NDUFAF2, KDSR, CISD1, PET100, COASY, GFER, GRPEL1, GSTA3, SLC49A4, FECH, ALAS1, SLC25A53, GSX2,
PGAM5, SLC25A35, MRPL36, ABCE1, SLC25A28, NDUFAF5, EPAS1, NDUFAF6, NDUFAF4, SLC25A38, ABCB10, DNAJC19, COX5B, SDHAF1, LDHD, GLRX2, CISD2, CLIC4, COQ5, VHL, OMA1, MRPS18C, DLAT, CBR4, TFRC,
MRPL35, CIAO2A, MTX3, NDUFAF1, ALAS2, MRPL17, PET117, TIMM10B, TOMM40L, NUBP2, SFXN5, TYW1, LIPJ, MRPL16, DPH2, KGD4, ALKBH7, FTH1, YME1L1, TIMM29, MTFR1, SAMM50, ECHDC3, FUNDC1, FUNDC2,
SDHAF4, SLC25A16, SLC25A11, MRPS6, MOCS1, MAPKAPK2, DPH3, HSPE1, BOLA2B, LIX1, SLC25A21, NDUFA9, GPX4, SLC38A1, TOMM7, PARL, MRPL1, IL33R, ERCC2, PGP, SCUBE1, SEC61A1, FTMT, SPTLC2, PTDSS2,
HIPK1, SLC25A51, TIMM44, GLS2, SPTLC1, SLC25A33, CIAO2B, CHAC1, HSPA1A, NUDT5, HSPA1B, SDHB, SLC11A1, PDPR, MCEE, ALOX12, SLC25A32, PRDX3, LYRM7, HAND1, UQCRFS1, DHODH, PHB2, ATP5PF, FMO4,
SDHAF3, TIMM22, HIF1A, SLC48A1, GCH1, ECHDC1, ADSS1, ASCL4, BRIP1, PRDX2, CIAO1, PNKD, HIBCH, PDHB, RNF126, LDLR, COA3, EIF3L, SLC30A9, CPT2, COX14, PRDX1, DHX30, BDH2, TOMM40,
HSPD1, TOMM34, SLC39A14, ATP5MK, SLC25A17, EIF3K, C6orf89, AIFM2, SFXN1, ASAP2, UQCRC1, PUM3, DNAJC15, ALOX12B, NDUFB1, ACSF2, NDUFAF3, ACSL4, BNIP3, MRPL12, AMT, UQCC1, AASDH, OLFML3, COQ3,
MMS19, HSD17B8, SERPINA2, STEAP3, SLIRP, ARL2BP, CHCHD6, OGDHL, SLC36A1, DERL3, LPCAT3, DERL2, TIMM21, ALX4, GSX1, TOMM22, DCPS, COQ4, TMC6, ALOXE3, EIF3I, OGDH, TXN2, EIF4A3, MTX2,
MIA3, GCSH, NDUFB4, COPE, MRPL13, PGK2, UQCC2, PPOX, GSR, NDUFA12, PYGM, ABCB8, AUP1, CIAO3, SLC25A10, DTYMK, PDPK1, MPC2, SCD, PPP1R13L, FLVCR1, UBE2G2, TOMM5, DECR1, ROMO1,
NDUFC2
